Organism: Mus musculus
Source: Gene Ontology annotations
Aspect: biological process
Evidence codes: IDA direct assay; IEA electronic annotation; IMP mutant phenotype; ISO sequence orthology; ISS sequence or structural similarity

Genes annotated directly (3):
- A4galt (alpha 1,4-galactosyltransferase): acts upstream of or within, IDA (occurs in metanephros) PMID:16476743; IMP (occurs in metanephros) PMID:16476743; IMP (occurs in metanephros) PMID:22875802
- St3gal2 (ST3 beta-galactoside alpha-2,3-sialyltransferase 2): involved in, ISS; IEA; ISO
- Plekha8 (pleckstrin homology domain containing A8): involved in, IEA

GO term: globoside biosynthetic process
The chemical reactions and pathways resulting in the formation of gobliosides that begins with the synthesis of a tetrasaccharide core GalNAc-beta-1,3-Gal-alpha-1,4-Gal-beta-1,4-Glc-ceramide. This core can be further elongated with the sequential addition of various carbohydrate units.
Identifier: GO:0001576
Synonyms: globo-series glycosphingolipid biosynthesis; globoside anabolism; globoside biosynthesis; globoside formation; globoside synthesis
Parent terms: is a globoside metabolic process; is a glycosphingolipid biosynthetic process
